# MP_ABNORMAL_COCHLEAR_INNER_HAIR_CELL_NUMBER

Organism: Mus musculus
Source: MSigDB 2026.2.Mm, Mammalian Phenotype Ontology

abnormal number of the flask-shaped inner hair sensory cells of the organ of Corti which are in synaptic contact with sensory as well as efferent fibers of the auditory nerve

Members (30):
Slc44a2 Jag1 Slc7a14 Slc17a8 Map3k1 Tmprss3 Slc12a2 Nr2f1 Nog Fgfr1 Jag2 Ptk7 Eya1 Hr Col11a1 Tmem43 Pou4f3 Clrn1 Kcne1 Cdkn2d Igf1r Hes5 Hes1 Six1 Srrm4
Cdh23 Chd7 Cdkn1b Lrrn1 Emx2

Exact source: MP:0004394
